Organism: Rattus norvegicus
Source: Gene Ontology annotations
Aspect: biological process
Evidence codes: ISO sequence orthology

Genes annotated directly (1):
- Bcl6 (BCL6, transcription repressor): acts upstream of or within, ISO

Further genes annotated to more specific terms (8):
- Cd46 (CD46 molecule)
- Fgl2 (fibrinogen-like 2)
- Ifnl1 (interferon, lambda 1)
- Il23a (interleukin 23 subunit alpha)
- Pck1 (phosphoenolpyruvate carboxykinase 1)
- RT1-Da (RT1 class II, locus Da)
- RT1-Db1 (RT1 class II, locus Db1)
- Tnfsf4 (TNF superfamily member 4)

GO term: regulation of memory T cell differentiation
Any process that modulates the frequency, rate, or extent of memory T cell differentiation.
Identifier: GO:0043380
Synonyms: regulation of memory T lymphocyte differentiation; regulation of memory T-cell differentiation; regulation of memory T-lymphocyte differentiation
Parent terms: is a regulation of immune effector process; is a regulation of T cell differentiation; is a regulation of immune response
Regulates: regulates memory T cell differentiation
Child terms with annotated genes: negative regulation of memory T cell differentiation (2); positive regulation of memory T cell differentiation (6)
